Kinase: IKBKE (inhibitor of nuclear factor kappa B kinase subunit epsilon)
Organism: Homo sapiens
Source: KEA3, HIPPIE library
Content: binding partners from HIPPIE

Interacting proteins (358):
ABCD2, ACLY, ACOT13, ACP1, ACTG1, ADSS2, AIMP1, AK2, ANXA2, AP1S1, APPBP2, APRT, ASNS, ATIC, ATP5PB, ATP5PO, AZI2, BAG2, BCAP31, BIRC2, BIRC3, BPNT1, BRD8, BTF3, CACYBP,
CALCOCO2, CAPZA1, CAPZB, CASP7, CBR1, CCT2, CCT3, CCT4, CCT5, CCT6A, CCT8, CD209, CDC37, CHUK, CISD2, CLIC1, CLTC, CNPY2, CORO1B, COTL1, COX4I1, CPSF6, CRYZ, CSN2, CSTF3,
CTPS1, CYCS, CYLD, CYRIB, DAD1, DCTN2, DDX21, DDX3X, DDX5, DLST, DNAJB1, DSP, DSTN, DSTYK, ECHS1, EIF2S3, EIF3A, EIF3D, EIF3M, EIF4G1, EIF4H, EIF5, EMC3, EPRS1, ERG28,
ERP29, ESR1, ETF1, ETFA, ETFB, EZR, FABP5, FAM162A, FH, FHL1, FKBP5, G3BP1, GLO1, GLOD4, GLRX3, GMFB, GMPS, GNB2, GRB2, GRWD1, GSPT1, HADHA, HDAC2, HMGCS1, HNRNPC,
HNRNPM, HPRT1, HSDL2, HSP90AA1, HSP90AB1, HSPA8, HSPA9, HSPE1, HYOU1, IFIH1, IFIT3, IGF2BP1, IKBKB, IKBKE, IKBKG, IMPDH2, IRF3, IRF5, IRF7, ISYNA1, KIF11, KIF5B, KTN1, LAGE3, LARS1,
LGALS3BP, LRPPRC, LRRC59, LSM12, LTA4H, LYPLA1, MAD2L1, MAFB, MANF, MAPRE1, MAT2A, MAVS, MBP, MCM2, MIF, MIX23, MLEC, MRPL12, MRPL14, MRPS14, MSN, MTPN, MYD88, MYH10, MYH9,
MYL12A, MYL6, MYO6, MZT2B, NAA10, NAA15, NAA20, NAP1L1, NAPA, NASP, NCBP2, NCDN, NFKB1, NFKBIA, NPM1, NTMT1, NUDT21, NUDT5, OTUB1, PA2G4, PABPC1, PABPC1P2, PAK1, PARP1, PCBP1,
PCMT1, PCNA, PDCD5, PDCD6IP, PDHB, PDIA4, PDIA6, PDXK, PFAS, PFDN1, PFDN2, PFDN5, PGD, PGRMC1, PGRMC2, PHB2, PICALM, PITPNB, PKM, PLP2, PLS3, PML, PNP, POLR2H, PPIB,
PPP2CB, PPP2R1A, PPP4C, PRDX5, PRKCSH, PRPF19, PSMA1, PSMA2, PSMA6, PSMA7, PSMB1, PSMB4, PSMB6, PSMC2, PSMC6, PSMD1, PSMD12, PSMD14, PSMD2, PSMD3, PSMD6, PSME2, PSME3, PTGES3, PTH2,
QARS1, RAB11A, RAB14, RAB21, RAB5A, RAB5C, RAB7A, RANBP1, RARS1, RBBP7, RBM8A, RDX, RELA, RHOC, RIGI, RNF11, ROCK2, RPL18A, RPL22, RPL23A, RPL3, RPL31, RPL32, RPL36, RPN1,
RPS11, RPS14, RPS16, RPS19, RPS3A, RRM1, RUVBL2, SAE1, SAR1A, SBDS, SEC22B, SEC23B, SEPTIN2, SERBP1, SET, SF3A1, SF3B1, SFXN1, SGTA, SHMT2, SIKE1, SINHCAF, SLK, SMARCA4, SMARCC1,
SMC4, SND1, SNRNP200, SNRPA1, SNRPB2, SNX3, SOD2, SPTBN1, SRM, SRP14, SSB, SSR1, ST13, STIP1, STK16, STRAP, SUMO1, SUMO2, SUMO3, SYK, SYNC, SYNCRIP, TAGLN2, TALDO1, TANK,
TARS1, TAX1BP1, TBCA, TBK1, TBKBP1, TBR1, TCAM1P, TCP1, TFAM, TFRC, THOP1, TKT, TMED9, TMEM33, TNF, TNFAIP3, TNIP1, TOMM34, TOPORS, TPD52, TPD52L2, TPM3, TPT1, TRAF2, TRAF3,
TRAF3IP2, TRAF6, TRIM28, TRIM6, TRMT112, TSN, TSNAX, TTLL12, TUBA3C, TUBB4A, TWF1, UBA2, UBE2I, UBE2K, UBE2M, UBE2N, UBE2V1, UCHL1, UGGT1, UQCC2, VAMP1, VAMP3, VDAC1, VDAC3, VMA21,
WDR82, XIAP, XPO5, YAP1, YARS1, YPEL5, ZC3H12A, ZC3H15
